Ommatophoca rossii: curated Gene Ontology annotations
Source: UniProt-GOA
Evidence codes: ISS sequence or structural similarity

NADH dehydrogenase (ubiquinone) activity (molecular function, GO:0008137)
- MT-ND4L (NADH-ubiquinone oxidoreductase chain 4L): enables, ISS

mitochondrial inner membrane (cellular component, GO:0005743)
- MT-ND4L: located in, ISS
- MT-CYB (Cytochrome b): located in, ISS

respiratory chain complex I (cellular component, GO:0045271)
- MT-ND4L: part of, ISS
